# Felbamate Metabolism Pathway

Organism: Homo sapiens
Source: SMPDB, Enrichment Map gene sets

Genes (4):
ALDH3A1, CYP3A4, ADH1A, CYP2E1

Identifier: SMP0000633
